GO0031072 heat shock protein binding
Homo sapiens, miEAA, miRWalk GO mature

microRNAs (86):
hsa-miR-34a-5p, hsa-miR-324-5p, hsa-miR-421, hsa-miR-320a-3p, hsa-miR-181b-5p, hsa-miR-23a-3p, hsa-miR-92b-3p, hsa-miR-30e-3p, hsa-miR-484, hsa-miR-128-3p, hsa-miR-155-5p, hsa-miR-423-5p, hsa-miR-301a-3p, hsa-miR-125b-5p, hsa-miR-615-3p, hsa-miR-31-5p, hsa-miR-744-5p, hsa-let-7c-5p, hsa-miR-346, hsa-miR-15b-5p, hsa-miR-186-5p, hsa-miR-375-3p, hsa-miR-30a-5p, hsa-miR-26a-5p, hsa-miR-1303,
hsa-miR-15a-5p, hsa-miR-142-3p, hsa-miR-93-3p, hsa-miR-1-3p, hsa-miR-140-3p, hsa-miR-425-5p, hsa-miR-598-3p, hsa-miR-3200-3p, hsa-miR-32-5p, hsa-miR-24-3p, hsa-miR-215-5p, hsa-miR-106b-5p, hsa-miR-210-3p, hsa-miR-146b-5p, hsa-miR-181a-5p, hsa-miR-16-5p, hsa-miR-29b-3p, hsa-miR-331-3p, hsa-miR-25-3p, hsa-miR-149-5p, hsa-miR-148a-3p, hsa-miR-148b-3p, hsa-miR-222-3p, hsa-miR-877-5p, hsa-miR-30c-5p,
hsa-miR-22-3p, hsa-miR-23b-3p, hsa-miR-26b-5p, hsa-miR-192-5p, hsa-let-7a-5p, hsa-miR-335-5p, hsa-miR-146a-5p, hsa-miR-505-3p, hsa-miR-103a-3p, hsa-miR-197-3p, hsa-miR-18a-3p, hsa-miR-10a-5p, hsa-miR-877-3p, hsa-miR-19b-3p, hsa-miR-92a-3p, hsa-miR-7-5p, hsa-miR-191-5p, hsa-miR-378a-5p, hsa-miR-122-5p, hsa-miR-99a-5p, hsa-miR-328-3p, hsa-miR-125a-5p, hsa-miR-99b-3p, hsa-miR-27a-3p, hsa-miR-17-5p,
hsa-miR-124-3p, hsa-miR-193b-3p, hsa-miR-760, hsa-let-7b-5p, hsa-miR-30c-2-3p, hsa-miR-185-5p, hsa-let-7f-5p, hsa-miR-550a-3p, hsa-miR-296-3p, hsa-miR-9-5p, hsa-miR-21-5p
